abnormal primitive streak formation
Mus musculus (genes given as human orthologs), Harmonizome dataset MPO Gene-Phenotype Associations

anomaly in the establishment of the midline ridge of embryonic epiblast that later develops into mesoderm and endoderm (Mammalian Phenotype Ontology, MP_0002230)

Link: http://www.informatics.jax.org/searches/Phat.cgi?id=MP:0002230
Set type: phenotype
Association: gene-phenotype associations from phenotyping studies of knockout mice
Measurement: association by various assays depending on phenotype

Genes (52):
BPTF, DRAP1, PNN, NFE2L1, MESP1, LDB1, TSG101, TCF7L1, BMPR1A, BMPR2, MYL1, HSP90B1, BRCA1, FOXA2, TRIM33, NCKAP1, EXT1, HEMK2, TLX2, TXNRD1, PKNOX1, SMAD4, DHX9, BMP4, ACVR1B,
OTX2, CRIPTO, RAC1, SRF, PIK3C3, ACVR1, FOXD3, LHX1, WNT5A, EXT2, MESD, MESP2, GDF3, NODAL, AMN, WNT3, TFAP2C, WLS, FGFR1, TBXT, PRICKLE1, MACF1, CHD8, RPS6KA6, TPT1,
HNF4A, SMAD2
